Transcription factor: ATF1 (activating transcription factor 1)
Species: Homo sapiens
Database: ChEA3 tissue library, lung
Content: genes co-expressed with the factor in samples of this tissue

Co-expressed genes (300):
ELOVL5, NSMCE1, NSUN3, SLC35D1, RP11-198M15.1, PCF11, RP11-691N7.6, HNRNPA3P5, NDUFA7, IHO1, FAM86EP, LTB4R2, TTF1, ABCG5, ZNF155, SPDYE11, SPDYE9, RP11-157G21.2, TM9SF1, MFAP1, TMEM51, EI24, AC005176.2, TCEA2, TRAM1L1,
PMPCA, FITM2, RPF1, QPCTL, RHOG, CPAP, RWDD2B, ITGB1BP1, MTERF4, CCDC107, CCZ1, PPP1R14D, SHLD2, DGKA, TPTE2P1, DYDC1, ALDH16A1, FASTKD5, VN1R1, RPL30P14, AC009302.2, TSEN2, ARL6IP6, CTD-3105H18.14, KBTBD3,
FANCF, MAK16, TMX1, C1D, UBE2V2, CHCHD3, CCNQ, NDUFS4, CHRAC1, SRFBP1, AP006285.1, AP006285.2, RPL30P15, CRNKL1, ZSCAN20, NSUN6, ZNF138, SPDYE10, MAU2, FOXF1, RBM34, PSMD1, RP11-358L22.2, TRMT10C, MED21,
VPS25, PRDX3, AAGAB, HSPA13, FICD, SNW1, UBAC2, MRPL1, FSAF1, CTD-2192J16.22, TAF12, AKAP10, SMIM11, CTC-260F20.3, PDCD2, STYX, STK16, COX10, RETREG2, COX19, COMMD3-BMI1, RLIG1, NIF3L1, CRTC1, CHAC2,
RSBN1, SNRNP27, ZNF830, BOLA3, CCDC59, TIMM9, SPTLC2, NOL11, ABHD10, RP11-849H4.2, SGF29, SSR1, PIGG, CWC27, HAT1, DNAAF2, DPM1, NOL7, RCBTB2, BCCIP, NISCH, CYCS, UTP18, CAPZA1, RPL6P27,
SDHAF3, TXNDC9, ALG2, TEX11, PELO, PRR13, NUDT5, HCCS, ZBED8L, ADPRM, EXOSC8, MRM2, THAP1, TFB2M, MRPS35, ATP5MK, WRAP53, SF3B6, TAF1B, YEATS4, PDCD6IPP2, NOP58, SNRNP40, RBMX2, TMED4,
CORO6, CDK7, THAP9, WDR54, MRPL39, HSPE1, CLPP, PMPCB, PRPF18, SSB, DNM1L, PHF6, HSCB, CLNS1A, COX17, POLR3F, RAMAC, SERF1B, FBXO3, PRELID3B, SNRPB2, FLJ42102, KCTD20, HNRNPC, FIP1L1,
SULT2A1, INTS13, NIFK, ADK, OTUD6B, ZNF432, MAP7D3, PSMG2, CWC25, NOL10, GPN3, BFAR, POLR2F, NPM1, VRK1, TTC27, DBF4, AK6, SHLD3, DDX50, SUCLA2, MOB4, MRPL51, COX16, EED,
DNAJA2, VIPR2, ATG3, RP11-864N7.2, RP11-507M3.1, WDR53, NDUFB3, BAG5, WRAP73, SUMO1, TGDS, DDX47, AGPAT5, RP11-568K15.1, METTL5, CENPQ, SSBP1, TIPIN, NDUFA12, ELP3, TADA1, APH1B, CIAPIN1, LRIF1, PPP2CA,
EIF2S2, COIL, MNAT1, MED10, MAIP1, PET117, RSL24D1, ERGIC2, TRIR, STAM, RNF181, METTL1, RAD54B, PAPOLG, RPS2P2, NUP35, CDC23, ANKRD16, KGD4, ATG4C, SIX5, ZNF569, DUSP11, PPIH, RPP25L,
CTC-487M23.8, GYG1, CENPH, ZNF343, VTA1, LSM3, UBA5, PMS2P2, PSMD14, MRPL10, CARNMT1, TXNDC12, MRPL19, ANAPC10, EMG1, UTP15, SARS1, RP11-680E19.1, NUP37, PHPT1, ACYP1, MAD2L2, PFDN4, DUSP12, UQCC6,
ATP5PB, NDUFAF2, VAPA, ACTL6A, FKBP3, MRPS17, NDUFAF7, PRIM1, NAIF1, ARHGAP17, PSMD12, MTERF3, DLD, TOMM5, RPS15, TTC9C, BTF3L4, ARL13B, ISCA2, BORA, ZNF799, DCUN1D5, ZC3HC1, CMAS, RUVBL2
